# GO0031726 ccr1 chemokine receptor binding

Organism: Homo sapiens
Source: miEAA, miRWalk GO mature

microRNAs (5):
hsa-miR-195-5p, hsa-miR-375-3p, hsa-miR-125a-5p, hsa-miR-98-5p, hsa-miR-26b-5p
